Organism: Homo sapiens
Source: Enrichr library DisGeNET
Set type: genes associated with a disease
Resource: https://www.disgenet.org

Genes (9):
GTPBP4, USH2A, PDZD7, HCAR3, ADGRV1, PCDH15, WHRN, MYO7A, ESPN

Set: Usher Syndrome, Type II
